Organism: Homo sapiens
Source: Enrichr library Virus-Host PPI P-HIPSTer 2020
Set type: human proteins that interact, or are predicted to interact, with a virus or viral protein
Resource: http://phipster.org/

Genes (13):
- SRC (SRC proto-oncogene, non-receptor tyrosine kinase)
- STAT1 (signal transducer and activator of transcription 1)
- YWHAH (tyrosine 3-monooxygenase/tryptophan 5-monooxygenase activation protein eta)
- YWHAG (tyrosine 3-monooxygenase/tryptophan 5-monooxygenase activation protein gamma)
- BRCA1 (BRCA1 DNA repair associated)
- STAT3 (signal transducer and activator of transcription 3)
- ATM (ATM serine/threonine kinase)
- SFN (stratifin)
- YWHAQ (tyrosine 3-monooxygenase/tryptophan 5-monooxygenase activation protein theta)
- YWHAB (tyrosine 3-monooxygenase/tryptophan 5-monooxygenase activation protein beta)
- GRB2 (growth factor receptor bound protein 2)
- YWHAE (tyrosine 3-monooxygenase/tryptophan 5-monooxygenase activation protein epsilon)
- YWHAZ (tyrosine 3-monooxygenase/tryptophan 5-monooxygenase activation protein zeta)

Set: Lujo mammarenavirus nucleocapsid protein
